# L-cysteine transmembrane transport

Organism: Aspergillus nidulans FGSC A4
Source: Gene Ontology annotations
Aspect: biological process
Evidence codes: IEA electronic annotation

The directed movement of L-cysteine across a membrane.

Genes annotated directly (1):
- ANIA_03195 (putative 2-ketogluconate transporter): involved in, IEA

Identifier: GO:1903712
Parent terms: is a L-cysteine transport; is a L-alpha-amino acid transmembrane transport
